Phenotype: septum formation: abnormal
Species: Saccharomyces cerevisiae S288C
Database: Saccharomyces Genome Database phenotype annotations
Description: Formation of a septum between dividing cells.

Genes whose perturbation gives this phenotype (15):
- AIM44 (Aim44p): null, classical genetics, 2- to 3-fold reduction in the thickness of the layer of secondary septal material PMID:23468594; null, classical genetics, thinning of the secondary septum PMID:25416945
- BUD6 (formin-mediated actin nucleation enhancer): null, homozygous diploid, septa are thick and exaggerated, with pockets of cytoplasm containing large amounts of actin; cases  PMID:9247651
- CAK1 (cyclin-dependent protein kinase-activating kinase CAK1): reduction of function, classical genetics PMID:18373684
- CDC15 (serine/threonine protein kinase CDC15): conditional, classical genetics, semi-permissive temperature (32°C) | nocodazole block releas, disorganized septa between mother and daughter cells; incomplete acto-myosin ring constriction PMID:19713768
- CDH1 (Cdh1p): null, classical genetics, defects in the final stages of primary septum formation; defective septal structures formed PMID:19109423
- CHS1 (chitin synthase CHS1): null, classical genetics, increased formation of cell strings, unseparated cells with number ≥3, resulting from defects in for PMID:37553334; reduction of function, classical genetics, moderate increase in the formation of cell strings, unseparated cells with number ≥3, resulting from PMID:37553334
- CHS2 (chitin synthase CHS2): null, classical genetics, primary septum does not form; a thick and uniform secondary septum forms but lacks a trilaminar stru PMID:11839781
- HOF1 (formin-binding protein HOF1): null, classical genetics, primary septum is frequently formed asymmetrically and surrounded by a thick layer of secondary sept PMID:21498574
- IQG1 (Iqg1p): unspecified, classical genetics, defects in the final stages of primary septum formation; defective septal structures formed PMID:19109423; reduction of function, classical genetics, orientation of primary septum formation is defective PMID:21173112
- MNN10 (alpha-1,6-mannosyltransferase): null, classical genetics PMID:16034811
- MNN9 (mannosyltransferase complex subunit MNN9): null, classical genetics PMID:16034811
- MYO1 (myosin 1): null, classical genetics, primary septum does not form; a thick and uniform secondary septum forms but lacks a trilaminar stru PMID:11839781; null, classical genetics, primary septum formation occurs at lower efficiency in large budded cells, and many are asymmetric a PMID:21173112; reduction of function, classical genetics, efficiency and orientation of primary septum formation is severely compromised PMID:21173112
- SAC1 (phosphatidylinositol-3-phosphatase SAC1): null, classical genetics, primary chitin septum is slightly distorted and thinner PMID:12695846
- SEC3 (GTP-Rho binding exocyst subunit SEC3): conditional, classical genetics, elevated temperature (37°C), improperly formed septum at the mother-bud neck (e.g. septum does not span the neck in some cases) PMID:9247645
- SLA2 (Sla2p): conditional, classical genetics, elevated temperature (37°C), abnormal septum morphology with inclusion of cytoplasm within the septum wall PMID:9285820
